Organism: Schizosaccharomyces pombe
Source: PomBase single-locus phenotype annotations

Genes whose perturbation gives this phenotype (18):
- crb2 (DNA repair protein): crb2-V188P (amino_acid_mutation, Not assayed or wild type, cell growth assay) PMID:24074952
- rad15 (transcription factor TFIIH complex subunit Rad15): rad5-158 (unknown, Not assayed or wild type, cell growth assay) PMID:166019
- rec15 (meiotic recombination protein Rec15): rec15delta (deletion, cell growth assay) PMID:8559063
- rhp7 (DNA repair protein): rad7-185 (unknown, Not assayed or wild type, cell growth assay) PMID:166019
- rhp14 (DNA repair protein): rad14-G (unknown, Not assayed or wild type, cell growth assay) PMID:166019
- nbs1 (Mre11 complex BRCT domain subunit Nbs1): nbs1-K522A (amino_acid_mutation, Not assayed or wild type, cell growth assay) PMID:23080121; nbs1-K522D (amino_acid_mutation, Not assayed or wild type, cell growth assay) PMID:23080121; nbs1-K522E (amino_acid_mutation, Not assayed or wild type, cell growth assay) PMID:23080121
- rad13 (DNA repair nuclease Rad13): rad13-A (unknown, Not assayed or wild type, cell growth assay) PMID:166019
- rqh1 (RecQ type DNA helicase Rqh1): rad12-502 (amino_acid_mutation, Not assayed or wild type, cell growth assay) PMID:166019
- pku80 (Ku domain protein Pku80): pku80delta (deletion, cell growth assay) PMID:23080121
- rti1 (DNA repair and recombination protein): rti1delta (deletion, cell growth assay) PMID:11104907
- mdb1 (BRCT domain protein Mdb1): mdb1delta (deletion, cell growth assay) PMID:24806815
- rad2 (FEN-1 endonuclease Rad2): rad2-44 (unknown, Not assayed or wild type, cell growth assay) PMID:166019
- mre11 (Mre11 nuclease): mre11-N122S (amino_acid_mutation, Not assayed or wild type, cell growth assay) PMID:23080121; mre11-W215C (amino_acid_mutation, Not assayed or wild type, cell growth assay) PMID:23080121
- pcn1 (DNA polymerase delta processivity factor): EGFP-pcn1 (fusion_or_chimera, Not assayed or wild type, cell growth assay) PMID:17304223
- pnk1 (DNA kinase/phosphatase Pnk1): pnk1-K269R (amino_acid_mutation, Not assayed or wild type, cell growth assay) PMID:22748672; pnk1delta11-48 (partial_amino_acid_deletion, Not assayed or wild type, cell growth assay) PMID:22748672; pnk1deltaKD (partial_amino_acid_deletion, Not assayed or wild type, cell growth assay) PMID:22748672; 1 more
- hba1 (Ran GTPase-binding protein Hba1): caf1-21 (partial_amino_acid_deletion, Not assayed or wild type, cell growth assay) PMID:9211790
- saw1 (DNA recombination protein Saw1): saw1delta (deletion, cell growth assay) PMID:25203555
- rad26 (ATR checkpoint kinase regulatory subunit Rad26): rad26.a14 (amino_acid_insertion, Not assayed or wild type, cell growth assay) PMID:9154809

Phenotype: normal growth during cellular response to gamma radiation
A cell population growth phenotype in which vegetative cells grow normally (i.e. indistinguishably from wild type) during a cellular response to gamma radiation.
Identifier: FYPO:0002169
Synonyms: normal cell population growth during cellular response to gamma irradiation; normal cell population growth during cellular response to gamma radiation; normal vegetative cell population growth during cellular response to gamma radiation
Parent terms: is a normal vegetative cell population growth
